Relations of Homo sapiens KCTD4 in MSigDB transcription factor motif sets, through Pathway Commons

KCTD4 has its expression controlled by AR; CDX2; CEBPA; FOXC1; FOXF2; FOXN1; HNF1A; LEF1; MAFG; NFE2L1; NR3C1; PGR; POU2F1; RUNX1; STAT5A; STAT5B; ZBTB14.